Gene set: incenp
Species: Homo sapiens
Database: Harmonizome dataset GeneRIF Biological Term Annotations
Description: inner centromere protein antigens 135/155kDa. In mammalian cells, 2 broad groups of centromere-interacting proteins have been described: constitutively binding centromere proteins and 'passenger,' or transiently interacting, proteins (reviewed by Choo, 1997). The constitutive proteins include CENPA (centromere protein A; MIM 117139), CENPB (MIM 117140), CENPC1 (MIM 117141), and CENPD (MIM 117142). The term 'passenger proteins' encompasses a broad collection of proteins that localize to the centromere during specific stages of the cell cycle (Earnshaw and Mackay, 1994 [PubMed 8088460]). These include CENPE (MIM 117143); MCAK (MIM 604538); KID (MIM 603213); cytoplasmic dynein (e.g., MIM 600112); CliPs (e.g., MIM 179838); and CENPF/mitosin (MIM 600236). The inner centromere proteins (INCENPs) (Earnshaw and Cooke, 1991 [PubMed 1860899]), the initial members of the passenger protein group, display a broad localization along chromosomes in the early stages of mitosis but gradually become concentrated at centromeres as the cell cycle progresses into mid-metaphase. During telophase, the proteins are located within the midbody in the intercellular bridge, where they are discarded after cytokinesis (Cutts et al., 1999 [PubMed 10369859]).[supplied by OMIM, Mar 2008] (NCBI Entrez Gene Database, 3619)
Set type: biological term
Association: gene-biological term associations from literature-supported statements describing functions of genes
Measurement: association by literature curation

Genes (10):
AURKA, AURKB, AURKC, BIRC5, CBX5, CDCA8, INCENP, KIF23, PLK1, SGO1
